Set: HP_SEVERELY_REDUCED_LEFT_VENTRICULAR_EJECTION_FRACTION
Species: Homo sapiens
Database: MSigDB 2026.2.Hs, Human Phenotype Ontology
Description: Severely reduced left ventricular ejection fraction. A large reduction in the fraction of blood pumped from the left ventricle with each cardiac cycle. The normal range in adults is at over 50 percent, and a severe reduction is defined as less than 30 percent. [https://orcid.org/0000-0002-0736-9199, PMID:16376782, PMID:27206819, PMID:29083812]
Exact source: HP:0012666

Members (23):
MYZAP, TTN, FLII, ALPK3, GNPTAB, TNNI3, RRAGC, LDB3, LMOD2, EMD, DSG2, LAMP2, MYH6, BAG5, DST, NEXN, C10orf71, CAP2, GTPBP3, COQ4, NRAP, MRPL39, PSEN1
